microRNA set: SCARB2
Species: Homo sapiens
Database: miEAA, miRTarBase mature

microRNAs (31):
- hsa-miR-4324
- hsa-miR-4755-5p
- hsa-miR-125b-5p
- hsa-miR-99a-3p
- hsa-miR-6796-3p
- hsa-miR-92a-3p
- hsa-miR-4446-5p
- hsa-miR-345-3p
- hsa-miR-365a-3p
- hsa-miR-670-5p
- hsa-miR-136-5p
- hsa-miR-6501-3p
- hsa-miR-205-3p
- hsa-miR-6761-5p
- hsa-miR-7-5p
- hsa-miR-142-5p
- hsa-miR-222-3p
- hsa-miR-340-5p
- hsa-miR-99b-3p
- hsa-miR-3174
- hsa-miR-4735-5p
- hsa-miR-3658
- hsa-miR-4319
- hsa-miR-3942-3p
- hsa-miR-5590-3p
- hsa-miR-125a-5p
- hsa-miR-590-3p
- hsa-miR-4732-3p
- hsa-miR-4775
- hsa-miR-4424
- hsa-miR-5006-3p
